Gene list: cell size decreased
Species: Caenorhabditis elegans
Database: WormEnrichr library Phenotype AutoRIF
Set type: genes linked to the term through PubMed papers that mention both

Genes (40):
- algn-8 (Dolichyl pyrophosphate Glc1Man9GlcNAc2 alpha-1,3-glucosyltransferase)
- C30F12.4 (LITAF domain-containing protein)
- ced-3 (Cell death protein 3 subunit p17)
- ced-4 (Cell death protein 4)
- ced-9 (Apoptosis regulator ced-9)
- cep-1 (Transcription factor cep-1)
- cgt-1 (Ceramide glucosyltransferase 1)
- cgt-2 (Ceramide glucosyltransferase 2)
- cgt-3 (Ceramide glucosyltransferase 3)
- daf-16 (Forkhead box protein O)
- daf-2 (Insulin-like receptor subunit beta;Protein kinase domain-containing protein;receptor protein-tyrosine kinase)
- daf-7 (Dauer larva development regulatory growth factor daf-7)
- dhs-28 (Ketoreductase domain-containing protein)
- egl-1 (Programmed cell death activator egl-1)
- egl-4 (cGMP-dependent protein kinase;cGMP-dependent protein kinase egl-4)
- fat-6 (Delta(9)-fatty-acid desaturase fat-6)
- fat-7 (Delta(9)-fatty-acid desaturase fat-7)
- gas-1 (putative NADH dehydrogenase)
- gcy-12 (Receptor-type guanylate cyclase gcy-12)
- gld-1 (Female germline-specific tumor suppressor gld-1)
- hsp-16.1 (Heat shock protein Hsp-16.1/Hsp-16.11)
- hus-1 (Checkpoint protein)
- iars-1 (Isoleucine--tRNA ligase, cytoplasmic)
- lin-23 (F-box domain-containing protein;F-box/WD repeat-containing protein lin-23)
- lmp-1 (LAMP family protein lmp-1)
- mev-1 (Succinate dehydrogenase cytochrome b560 subunit, mitochondrial)
- ncl-1 (B box-type domain-containing protein;B-box type zinc finger protein ncl-1;RING-type E3 ubiquitin transferase)
- oxi-1 (Ubiquitin-protein ligase E3B)
- pitr-1 (Phosphate transporter)
- pld-1 (Phospholipase)
- pmt-1 (Phosphoethanolamine N-methyltransferase 1)
- pod-2 (acetyl-CoA carboxylase;biotin carboxylase)
- rrf-1 (RNA-directed RNA polymerase)
- rsks-1 (Ribosomal protein S6 kinase beta)
- sams-1 (putative S-adenosylmethionine synthase 1)
- spd-5 (Spindle-defective protein 5)
- spin-1 (Major facilitator superfamily (MFS) profile domain-containing protein)
- unc-52 (Basement membrane proteoglycan;Basement membrane-specific heparan sulfate proteoglycan core protein;Ig-like domain-containing protein)
- unc-97 (LIM domain-containing protein unc-97)
- vang-1 (Vang-like protein)
